Organism: Homo sapiens
Source: CellMarker 2.0
Tissue: Prostate
Condition: normal

Marker genes (1):
- THY1 (Thy-1 cell surface antigen): reported as CD90; review (PMID 30816343)

Cell type: Cancer-associated fibroblast, Prostate
Papers: Biological heterogeneity and versatility of cancer-associated fibroblasts in the tumor microenvironment. Oncogene 2019 (PMID 30816343)
